# NCI-H1437

Organism: Homo sapiens
Source: Harmonizome dataset GDSC Cell Line Gene Expression Profiles
Set type: cell line
Association: gene-cell line associations by differential expression of gene across cell lines
Measurement: gene expression by microarray

High expression (253):
NR4A1, RND1, GPR157, NR4A2, ELAPOR1, MAP3K8, PRKAB1, SLC39A1, EFNA1, FBXW2, CHRNA6, CLDN10, LGSN, AQP3, TMC5, HES1, SMARCA1, CP, INTS3, TUFT1, CARD14, MINDY1, OVGP1, DNAAF1, POGZ,
KRT83, ZKSCAN1, ARSD, RORC, LGALS8, AZGP1, FEM1B, PIAS3, GLYR1, BPIFA1, CPS1, ADAM15, LINC00869, VTCN1, HHIPL2, BOLA1, CYP2B7P, STEAP4, CACNA1D, RNF19A, IER5, NR4A3, MUC5AC, ETFA, SERHL2,
SERHL, PLA2G10, ZFAND5, CHMP1B, PIP5K1A, MUC16, PSMD4, INSL4, PDE8A, SIK1, GEM, TRIM45, OAT, ABCC6, AHR, CPS1-IT1, XBP1, ENSA, MTERF4, ZNF750, PIGA, ARNT, PTGS2, HMGB3P1, TMEM135,
SLC12A7, NUMB, OPN3, FOS, MIA3, ILF2, NDUFV2, MAP4K3, FBP1, CERS2, RBP4, TMED3, UBA5, FGA, GAREM1, SLC50A1, CHML, KRT81, GOLM1, KLHL3, CCNJL, CCNL1, ZDHHC11, VPS72, CYP24A1,
WWC3, MAN1A2, BCAS1, MGRN1, NPTN, PRUNE1, GADD45B, S100A14, JUN, FGG, PAEP, TXNRD1, MEGF9, PTP4A1, DHX38, FOXA1, PI4KB, VPS45, N4BP3, SH2D3A, TFF1, AR, PDE4D, NHERF2, DUSP1,
MGAT4A, ALDH3B1, CPE, BLVRA, RHOB, SEC16A, MON2, CDC42SE1, AKTIP, TAOK3, RAB26, UBN1, NDUFS6, JTB, NFKB2, GOLGA5, SHTN1, PACS1, RAP1GAP, UNC93B1, COPB2, SEMA3E, NQO1, RNF115, TMEM165,
HAL, ARHGEF12, TPM3, APPL2, LRP5, FFAR2, RNF39, NAGPA, LTA4H, TOX3, DNAJA3, PLEKHF2, FMO5, CREB3L2, HPX, MCL1, GOLPH3L, ERCC4, CSAD, BMPR1B, CCN5, APH1A, ARIH1, USP3, KMT5B,
PER2, NOL3, DOP1B, MSMB, MEAK7, SGMS1, GNL3, KCNC3, ZC3H12A, ANGPTL4, TENT5C, TOB1, AKR1C4, PEX11B, REEP5, MARK3, PGD, KCNK15, TTC9, SLC12A2, GRAMD1C, PDE4B, SHANK2, FGB, CYP1A1,
PDCD6, INHBB, GOLGA2P5, DNAJC17, ETS2, WWP1, GSTA1, TSKU, SPDEF, SAT1, SERPINA7, SELENBP1, FRAT1, ANKRD12, PARM1, ELF5, RIPK1, DHX32, AMBP, EDN1, CDK5RAP1, ABCC5, CELSR1, SORBS2, TMEM123,
BCL9, SETDB1, MRPL9, ARID4B, TARS2, ADCY6, PRKAA2, CPD, NR3C1, RAB27B, SKIL, GPD2, MNX1, GALNT4, RASA2, APP, TFF3, OCRL, TM4SF1, CXCL2, GALNT7, E2F4, GRB14, WNT10B, IQCE,
AKR1B10, LPCAT1, PPP1R13B

Low expression (239):
CACNA1C ZNF682 FBL LSM6 YBX1 MAP4K2 MYOC TSPAN2 RUVBL2 OR1D2 CSNK2B GADD45GIP1 KEAP1 ADD3 ATP5PO KLHL9 GCA TMSB4Y SKAP1 PSMB2 ADPRH SERBP1 MAP1A IGLV6-57 SNRPD2
UBA52 ABCC4 NEK1 P2RX2 CDH4 PRMT1 GUCY1B1 TBCB POLR2G RRAGC MTCH2 KIR3DL3 DAP3 TEK ADAMTS6 SNRPE NDUFS3 ALDOAP2 H2BC11 PLPBP EIF3K GAL3ST4 DRD4 PTCH1 GLS
SCG3 EIF3G PRRG3 ADAMTS5 TTC21B PSPH VASH1 PSMD8 PPIH ARID5A CSF1R NCF4 ARL2 SLCO2A1 IFNA8 TLR2 RPS5 ZNF80 SFRP5 SNX3 TAS2R10 CHRNA10 CKAP5 NXT1 KIR2DS4
FYN MLLT1 DNAI4 POMP PLCE1 ARPC2 ERI3 CLPP PSMA7 NOSIP SCGB1A1 RMST PSMB1 WTAP RPS20 GPN1 ILF3 FARSA NCAPD2 H2AC11 TNFRSF11B GLRA2 CDC27 BET1L GRPEL1
NUP160 RAB29 AFF3 CACNA1S MEA1 MAP4K1 SACK1E RRP1B GLDC CES1P1 PAK1IP1 TRHDE ZDHHC14 PAICS TMEM47 TGFB1 CAMTA1 TCP11L1 VBP1 ZNF529 RAB6B ALLC EPO FEN1 PRKACB
CARS1 HDGFL3 ADIPOQ PCDHB8 TMLHE OLA1 CNTFR H2BC14 PCDHGA11 PHB2 TRIM36 AIMP2 C1QBP EPB41L2 GTF3A AP2S1 ANKRD55 OMD SLC26A10P UQCRFS1 ABCA6 CBX6 ASCL2 CCNB1IP1 MIA
KCTD12 SRM TMX2 PCDHGA10 SLC2A4 ADSL TSPYL5 CST4 PARK7 TCEA1 RBMY2FP DUSP26 E2F3 FAU ISL1 UBA2 SLC17A1 OLFM4 KLK5 UPB1 PTPRD GPR63 ZNF324B CCNG1 P3H1
EMG1 TRAIP RFPL1 SAE1 PRKG2 APC2 PSORS1C2 MUTYH KLK12 NUP98 PANK2 PDE1B ADAM19 SLC19A3 FBXO24 LILRA1 SPP2 NCR1 AURKC HMGN2 LSM2 KCNK12 ICE1 MED27 CEP112
UTP18 PTCD3 LMOD1 PGAM2 KARS1 IFNA21 YARS1 DCAF7 ADARB2 EGR4 SLC35D1 KIF18A BICD1 GBX2 PSMA1 ITGB7 DDX47 TIMM44 TAS2R9 PRSS2 POLR2I UQCRC1 IGSF1 JCHAIN RNASE2
SV2B TRO ROBO3 ALX3 ZNF749 CYTH4 PAQR3 POLD2 ZNF574 FAM30A RECQL MRPL49 SLC5A4 XRCC1
